# DNA binding, bending

Organism: Escherichia coli K-12
Source: Gene Ontology annotations
Aspect: molecular function
Evidence codes: IDA direct assay

The activity of binding selectively and non-covalently to and distorting the original structure of DNA, typically a straight helix, into a bend, or increasing the bend if the original structure was intrinsically bent due to its sequence.

Genes annotated directly (2):
- crp (DNA-binding transcriptional dual regulator CRP): enables, IDA PMID:20108983
- mutS (DNA mismatch repair protein MutS): enables, IDA PMID:14634210

Further genes annotated to more specific terms (1):
- fis (DNA-binding transcriptional dual regulator Fis)

Identifier: GO:0008301
Synonyms: DNA bending activity; DNA bending involving DNA binding
Parent terms: is a DNA binding
Child terms with annotated genes: sequence-specific DNA binding, bending (1)
